# PD231450

Organism: Homo sapiens
Source: Probes & Drugs

Targets (5):
- RORC (RAR related orphan receptor C): biochemical pActivity 4.45
- ATM (ATM serine/threonine kinase): biochemical pActivity 5.5
- KDM4E (lysine demethylase 4E): biochemical pActivity 4.4
- AMPC: biochemical pActivity 6.2
- TSHR (thyroid stimulating hormone receptor): biochemical pActivity 4.5
